microRNA set: triglyceride acyl-chain remodeling (GO:0036153)
Species: Homo sapiens
Database: miEAA, GO Annotations indirect mature

microRNAs (76):
- hsa-miR-30a-3p
- hsa-miR-197-3p
- hsa-miR-5589-5p
- hsa-miR-4727-5p
- hsa-miR-4524b-3p
- hsa-miR-6878-3p
- hsa-miR-939-3p
- hsa-miR-30d-3p
- hsa-miR-4757-5p
- hsa-miR-6513-3p
- hsa-miR-8062
- hsa-miR-7151-3p
- hsa-miR-6747-3p
- hsa-miR-5010-3p
- hsa-miR-664a-5p
- hsa-miR-23a-5p
- hsa-miR-6783-3p
- hsa-miR-7854-3p
- hsa-miR-6765-3p
- hsa-miR-6832-5p
- hsa-miR-4292
- hsa-miR-6727-3p
- hsa-miR-1289
- hsa-miR-4701-5p
- hsa-miR-4308
- hsa-miR-6817-5p
- hsa-miR-4775
- hsa-miR-6813-3p
- hsa-miR-520g-3p
- hsa-miR-6742-3p
- hsa-miR-8055
- hsa-miR-6134
- hsa-miR-130b-5p
- hsa-miR-3198
- hsa-miR-411-5p
- hsa-miR-26b-5p
- hsa-miR-6880-5p
- hsa-miR-2113
- hsa-miR-4763-5p
- hsa-miR-520h
- hsa-miR-212-5p
- hsa-miR-150-5p
- hsa-miR-6504-3p
- hsa-miR-6778-3p
- hsa-miR-26a-5p
- hsa-miR-6791-5p
- hsa-miR-4438
- hsa-miR-4769-3p
- hsa-miR-6852-5p
- hsa-miR-656-5p
- hsa-miR-4465
- hsa-miR-4279
- hsa-miR-4735-5p
- hsa-miR-186-3p
- hsa-miR-4687-5p
- hsa-miR-23b-5p
- hsa-miR-590-3p
- hsa-miR-1976
- hsa-miR-4722-3p
- hsa-miR-6823-5p
- hsa-miR-30e-3p
- hsa-miR-4794
- hsa-miR-129-5p
- hsa-miR-4524a-3p
- hsa-miR-1228-3p
- hsa-miR-5189-3p
- hsa-miR-1297
- hsa-miR-1343-3p
- hsa-miR-335-5p
- hsa-miR-4309
- hsa-miR-7113-3p
- hsa-miR-4294
- hsa-miR-6807-5p
- hsa-miR-1304-5p
- hsa-miR-4731-5p
- hsa-miR-6744-3p
